Organism: Homo sapiens
Source: MSigDB 2026.2.Hs, WikiPathways

Members (66):
FZD1 ACTA1 DAAM1 MYL1 FZD6 STAT5A GSK3B AXIN1 ROCK2 MAP2K1 JUN FZD5 ACTR3 FZD2 RAF1 WNT11 SOS1 NEFL DVL1 PFN3 CDKN1B CDKN1A APC FZD7 PPP2CA
CTNNB1 AKT1 MAP2K4 FN1 ERBB2 TMSB4X PFN2 ELK1 FZD8 GPX1 NEFM TGFA NCK1 CAMK1 PTK2 MAPK1 PAK1 FZD9 FZD4 WNT16 SOD1 ACTR2 SHC1 GRB2 PLCG1
SRC PIK3CG GRIA1 ERBB4 PFN4 PFN1 NEFH NOS1 MYC MYLK CBL FZD10 RHOA EGFR FZD3 MAPK8

Gene set: WP_PHYSICO_CHEMICAL_FEATURES_AND_TOXICITY_ASSOCIATED_PATHWAYS
Physico chemical features and toxicity associated pathways
Exact source: WP3680
